# EED (embryonic ectoderm development) (part 4 of 6)

Organism: Homo sapiens
Source: GTRD 20.06
Method: at least one ChIP-seq meta-cluster of the factor in the promoter, -1000 to +100 bp from the transcription start site

Bound genes, continued:
FTCD, FTCDNL1, FTH1, FTLP8, FTO, FTSJ3, FUNDC1, FUNDC2, FURIN, FUS, FUT3, FUT4, FUT8, FXN, FXYD2, FXYD5, FXYD6, FXYD6-FXYD2, FYN, FYRD1, FYTTD1, FZD3, FZD8, FZR1, G0S2,
G2E3, G2E3-AS1, G3BP1, G3BP2, G6PC3, GAB1, GAB2, GABARAP, GABBR1, GABBR2, GABPA, GABPB1, GABPB2, GABRA2, GABRB3, GABRD, GABRG3, GABRP, GACAT3, GAD1, GAD2, GADD45A, GADD45B, GADD45G, GAK,
GAL, GAL3ST1, GALE, GALK1, GALK2, GALM, GALNS, GALNT1, GALNT10, GALNT11, GALNT12, GALNT14, GALNT16, GALNT18, GALNT2, GALNT3, GALNT5, GALNT6, GALNT7, GALNT7-DT, GALNT9, GALT, GAN, GANC, GAPDHS,
GAR1, GAR1-DT, GAREM1, GAREM2, GARIN2, GARIN5A, GARNL3, GARRE1, GART, GAS2, GAS2L3, GAS5, GAS6, GAS6-DT, GAS7, GATA2, GATA3, GATA3-AS1, GATA4, GATA6, GATA6-AS1, GATAD1, GATAD2A, GATAD2B, GATC,
GATM, GBA1, GBA1LP, GBA2, GBP4, GBP5, GBX1, GBX2-AS1, GCA, GCAT, GCDH, GCFC2, GCGR, GCH1, GCHFR, GCKR, GCLC, GCLC-AS1, GCN1, GCNT1, GCNT2, GCNT2P1, GCSAM, GCSAML, GCSHP2,
GDA, GDAP1, GDAP2, GDF1, GDF15, GDF5, GDF7, GDI2, GDNF, GDPD4, GDPD5, GDPGP1, GEM, GEMIN2, GEMIN4, GEMIN6, GEMIN8, GEN1, GET1, GET1P1, GET4, GFAP, GFER, GFI1, GFI1B,
GFM1, GFM2, GFOD1, GFOD2, GFPT2, GFRA1, GFRA2, GFUS, GFY, GGA1, GGA3, GGACT, GGCTP1, GGCX, GGPS1, GGT1, GGT5, GGT7, GH1, GHDC, GHR, GHRHR, GHRL, GID4, GID8,
GIGYF2, GIHCG, GIMAP1, GIMAP1-GIMAP5, GIMAP6, GINM1, GINS1, GINS3, GIPC1, GIPR, GIRGL, GIT1, GIT2, GJA3, GJA5, GJB2, GJB6, GJC1, GJD2, GJD2-DT, GK, GK5, GKAP1, GLB1, GLB1L,
GLB1L3, GLCCI1, GLCE, GLDC, GLDN, GLE1, GLI2, GLI3, GLIPR1L1, GLIPR2, GLIS1, GLIS2, GLIS3, GLMP, GLOD4, GLP2R, GLRA2, GLRX2, GLRX3, GLRX5, GLS, GLS2, GLT1D1, GLT8D1, GLTP,
GLUD1, GLUD1P2, GLUD1P3, GLUL, GLYATL1, GM2A, GMCL1, GMDS, GMDS-DT, GMEB2, GMFB, GMIP, GMNN, GMPPA, GMPR, GNA12, GNA13, GNA14, GNA15, GNA15-DT, GNAI3, GNAL, GNAO1, GNAO1-DT, GNAQ,
GNAS, GNB1, GNB1L, GNB2, GNB3, GNB5, GNE, GNG10, GNG12-AS1, GNG2, GNG4, GNG5, GNGT2, GNL1, GNL2P1, GNL3, GNRHR2, GNRHR2P1, GNS, GOLGA1, GOLGA5, GOLGA7B, GOLGA8B, GOLIM4, GOLM2,
GOLPH3, GOLPH3L, GON4L, GON7, GOPC, GORAB, GORAB-AS1, GORASP1, GOSR1, GOSR2, GOT1, GOT2, GOT2P3, GP1BA, GP6, GPA33, GPAM, GPANK1, GPAT3, GPAT4, GPATCH1, GPATCH11, GPATCH3, GPATCH4, GPBP1,
GPBP1L1, GPC1, GPC1-AS1, GPC2, GPD2, GPER1, GPHB5, GPHN, GPHRA, GPHRB, GPN1, GPN2, GPN3, GPNMB, GPR107, GPR108, GPR132, GPR137, GPR137B, GPR137C, GPR141, GPR143, GPR146, GPR150, GPR155,
GPR157, GPR15LG, GPR160, GPR161, GPR162, GPR17, GPR171, GPR176, GPR176-DT, GPR179, GPR18, GPR180, GPR183, GPR21, GPR27, GPR3, GPR35, GPR37, GPR37L1, GPR55, GPR68, GPR75, GPR75-ASB3, GPR78, GPR84,
GPRASP2, GPRC5A, GPRC5B, GPRC5C, GPRIN2, GPS1, GPS2, GPSM3, GPT, GPT2, GPX1, GPX4, GPX7, GRAMD1A, GRAMD1B, GRAMD1C, GRAMD2A, GRAMD2B, GRAP2, GRB10, GRB2, GRB7, GREB1, GREM1, GREM1-AS1,
GRHL1, GRHL2, GRHL2-DT, GRHL3, GRHPR, GRIA1, GRIA4, GRID1, GRID2, GRIK3, GRIK4, GRIN1, GRIN2A, GRIN2B, GRIN2C, GRIN2D, GRIP1, GRK1, GRK2, GRK3, GRK4, GRK6, GRM4, GRM6, GRM8,
GRPEL1, GRSF1, GRWD1, GS1-204I12.4, GS1-24F4.2, GSAP, GSC2, GSDMA, GSDMB, GSDMD, GSDME, GSE1, GSG1L, GSG1L2, GSK3A, GSK3B, GSK3B-DT, GSN, GSPT1, GSS, GSTA4, GSTCD, GSTK1, GSTM1, GSTM2,
GSTO1, GSTO2, GSTP1, GSTT4, GSTZ1, GSX2, GTF2A1, GTF2A1-AS1, GTF2A2, GTF2B, GTF2E2, GTF2F1, GTF2F2, GTF2H1, GTF2H2C, GTF2H3, GTF2H4, GTF2H5, GTF2I, GTF2I-AS1, GTF2IRD1, GTF3AP2, GTF3C1, GTF3C3, GTF3C4,
GTF3C6, GTPBP1, GTPBP2, GTPBP3, GTPBP4, GUCA1A, GUCD1, GUCY2D, GULP1, GUSB, GUSBP1, GUSBP11, GUSBP2, GUSBP5, GXYLT1, GXYLT1P5, GXYLT1P6, GXYLT1P7, GXYLT2, GYG1P1, GYG2P2, GYPC, GYS1, GZF1, H1-10,
H1-2, H1-3, H1-4, H1-5, H1-9P, H2AC10P, H2AC11, H2AC13, H2AC15, H2AC16, H2AC17, H2AC20, H2AC25, H2AC2P, H2AC6, H2AC8, H2AZ1, H2BC10, H2BC11, H2BC12, H2BC14, H2BC15, H2BC16P, H2BC17, H2BC18,
H2BC21, H2BC26, H2BC2P, H2BC3, H2BC4, H2BC5, H2BC7, H2BC8, H3-3A, H3-3B, H3C12, H3C4, H3C8, H3P18, H3P19, H3P21, H3P32, H3Y1, H4C1, H4C16, H4C2, H4C3, H4C4, H4C8, H4C9,
H4P1, H6PD, HAAO, HACD1, HACD2, HACD3, HACD4, HACL1, HACL2, HADH, HADHA, HADHB, HAGH, HAGHL, HAGLR, HAL, HAMP, HAND1, HAND2, HAND2-AS1, HAP1, HAPLN1, HAPLN2, HAR1B, HARS2,
HAS2-AS1, HAS3, HAUS1, HAUS2, HAUS4, HAUS5-DT, HAVCR2, HAX1, HBB, HBEGF, HBP1, HBS1L, HCFC1R1, HCFC2, HCG18, HCG20, HCG27, HCG9, HCK, HCN1, HCN3, HCN4, HCP5, HCRTR1, HCST,
HDAC10, HDAC11, HDAC3, HDAC4, HDAC4-AS1, HDAC5, HDAC6, HDAC7, HDAC9, HDDC2, HDGF, HDGFL3, HDHD2, HDHD3, HDHD5-AS1, HDIP1, HDLBP, HEATR1, HEATR4, HEATR5A, HEATR5A-DT, HEATR5B, HEBP1, HEBP2, HECTD1,
HECTD4, HECW1, HECW2, HEIH, HELLS, HELQ, HELZ2, HEMK1, HEMK2, HENMT1, HEPACAM, HEPH, HEPHL1, HERC1, HERC2, HERC2P2, HERC3, HERC5, HERPUD1, HES1, HES3, HES4, HES5, HES7, HEXA,
HEXA-AS1, HEXB, HEXD, HEXIM1, HEXIM2, HEY1, HEY2, HFE, HFM1, HGF, HGH1, HGS, HGSNAT, HHAT, HHEX, HHIP, HHIP-AS1, HHLA2, HIBADH, HIBCH, HIC1, HID1, HIF1A, HIF1A-AS3, HIF1AN,
HIF3A, HIGD2A, HIGD2B, HIKESHIP3, HILPDA, HILPDA-AS1, HINFP, HIP1, HIP1R, HIPK1, HIPK1-AS1, HIRA, HISLA, HIST1H3B, HIST2H2AA3, HIVEP1, HIVEP2, HIVEP3, HJURP, HJV, HK2, HK2-DT, HKDC1, HLA-A, HLA-B,
HLA-C, HLA-DMA, HLA-DMB, HLA-DOA, HLA-DPA1, HLA-DPB1, HLA-DPB2, HLA-DQA1, HLA-DQB1, HLA-DRA, HLA-DRB1, HLA-F, HLA-J, HLA-L, HLA-V, HLCS, HLF, HLTF, HLX, HM13, HMBOX1, HMBS, HMCES, HMCN1, HMCN2,
HMG20A, HMG20B, HMGA1, HMGA2, HMGB1, HMGB2, HMGB3, HMGB3P22, HMGB3P28, HMGCL, HMGCLL1, HMGCR, HMGCS1, HMGN1, HMGN1P16, HMGN1P17, HMGN1P5, HMGN1P8, HMGN4, HMGXB3, HMGXB4, HMOX2, HMSD, HMX3, HNF1B,
HNF4G, HNRNPA0, HNRNPA1, HNRNPA2B1, HNRNPAB, HNRNPC, HNRNPD, HNRNPF, HNRNPH1, HNRNPH3, HNRNPK, HNRNPL, HNRNPLL, HNRNPM, HNRNPU, HNRNPUL1, HOGA1, HOMER1, HOMER2, HOMEZ, HOOK2, HOPX, HORMAD1, HORMAD2, HORMAD2-AS1,
HOTAIR, HOTAIRM1, HOXA1, HOXA10, HOXA11, HOXA11-AS, HOXA13, HOXA3, HOXA6, HOXA7, HOXA9, HOXB-AS1, HOXB2, HOXB4, HOXB7, HOXB9, HOXC-AS2, HOXC10, HOXC4, HOXC6, HOXC9, HOXD1, HOXD12, HOXD13, HOXD3,
HOXD8, HOXD9, HP, HP1BP3, HPCA, HPCAL1, HPDL, HPF1, HPN, HPS1, HPS4, HPS5, HPS6, HPSE, HPSE2, HR, HRAS, HRC, HRCT1, HRK, HS1BP3, HS3ST1, HS3ST3B1, HS3ST4, HS3ST5,
HS6ST3, HSBP1, HSCB, HSD11B1, HSD11B1-AS1, HSD11B1L, HSD11B2, HSD17B1, HSD17B11, HSD17B12, HSD17B2, HSD17B3, HSD17B6, HSD17B7, HSD17B8, HSD52, HSDL1, HSDL2, HSF1, HSF4, HSH2D, HSP90AA1, HSP90AB1, HSP90B1, HSPA12A-AS1,
HSPA13, HSPA1A, HSPA1B, HSPA1L, HSPA2-AS1, HSPA4, HSPA4L, HSPA5, HSPA5-DT, HSPA5P1, HSPA6, HSPA8, HSPA9, HSPB1, HSPD1, HSPE1, HSPE1-MOB4, HSPE1P22, HTD2, HTR3A, HTR3B, HTR5A, HTR7, HTR7P1, HTRA1,
HTRA2, HTT, HTT-AS, HUNK, HUS1, HUWE1, HVCN1, HYAL3, HYCC2, HYI, HYI-AS1, HYKK, HYLS1, HYMAI, HYOU1, HYPK, IAH1, IARS1, IARS2P1, IBA57, IBTK, ICA1, ICAM1, ICAM2, ICAM3,
ICAM4, ICAM4-AS1, ICAM5, ICE2, ID2-AS1, ID3, ID4, IDE, IDH1, IDH1-AS1, IDH2, IDH3A, IDI1, IDI2-AS1, IDNK, IDUA, IER2, IER3IP1, IFFO2, IFI16, IFI27, IFI27L1, IFI27L2, IFI30, IFI44L,
IFI6, IFIH1, IFIT1, IFIT3, IFITM2, IFNA14, IFNAR1, IFNAR2, IFNGR1, IFNLR1, IFRD1, IFT122, IFT140, IFT172, IFT25, IFT38, IFT52, IFT54, IFT56, IFT70A, IFT80, IFT88, IFTAP, IGBP1, IGDCC3,
IGDCC4, IGF1R, IGF2, IGF2-AS, IGF2BP1, IGF2BP2, IGF2BP2-AS1, IGF2BP3, IGF2R, IGFBP1, IGFBP3, IGFBP5, IGFBP6, IGFBP7, IGFLR1, IGHA2, IGHD2-2, IGHD3-10, IGHD3-22, IGHD3-9, IGHD4-11, IGHD6-13, IGHD6-19, IGHMBP2, IGHV1-14,
IGHV1-24, IGHV2-26, IGHV3-16, IGHV3-21, IGHV3-23, IGHV3-35, IGHV3-48, IGHV3-57, IGHV3-63, IGHV3-72, IGHV3-73, IGHV5-78, IGHV7-56, IGHVII-22-1, IGHVII-44-2, IGHVII-49-1, IGHVII-53-1, IGHVIII-25-1, IGHVIII-26-1, IGKV1D-43, IGKV2D-40, IGLCOR22-2, IGLJ5, IGLV3-21, IGLV6-57,
IGLV7-46, IGLVV-66, IGSF10, IGSF11, IGSF23, IGSF8, IGSF9B, IHH, IK, IKBKB, IKBKB-DT, IKBKE, IKZF1, IKZF2, IKZF3, IKZF4, IKZF5, IL10, IL10RA, IL10RB, IL11, IL12A-AS1, IL12B, IL12RB1, IL12RB2,
IL13RA1, IL15RA, IL16, IL17A, IL17D, IL17RA, IL17RB, IL17RD, IL17RE, IL18, IL18BP, IL18R1, IL1B, IL1RAP, IL20RA, IL21R, IL23A, IL23R, IL27, IL27RA, IL2RB, IL2RG, IL31RA, IL32, IL40,
IL4I1, IL4R, IL5, IL5RA, IL6, IL6-AS1, IL6R, IL6R-AS1, IL6RP1, IL6ST, IL7, IL7R, IL9RP4, ILDR1, ILDR2, ILF2, ILF3, ILF3-DT, ILK, ILKAP, ILRUN, ILRUN-AS1, IMMP2L, IMMT, IMP3,
IMP4, IMPA1, IMPA2, IMPDH1, IMPDH2, INA, INAVA, INCA1, INF2, ING1, ING3, ING5, INHBA, INHBB, INKA1, INKA2, INO80, INO80B, INO80B-WBP1, INO80C, INO80D, INO80E, INPP1, INPP4A, INPP4B,
INPP5B, INPP5D, INPP5F, INPP5K, INPPL1, INSL5, INSM1, INSM2, INSR, INSRR, INSYN1, INSYN2A, INTS1, INTS10, INTS11, INTS12, INTS13, INTS14, INTS2, INTS3, INTS4, INTS5, INTS6, INTS8, INTS9,
INTU, INVS, IPO11, IPO8, IPO9-AS1, IQANK1, IQCE, IQCH, IQCH-AS1, IQGAP2, IQSEC1, IQSEC2, IQSEC3P2, IQUB, IRAG2, IRAK3, IRF1, IRF2BP2, IRF4, IRF5, IRF6, IRF7, IRF8, IRGQ, IRS1,
IRX1, IRX4, IRX5, ISCA1, ISG15, ISG20, ISG20L2, ISL2, ISLR, ISLR2, ISLR2-AS1, ISM2, ISOC1, ISOC2, IST1, ITFG1, ITFG2, ITFG2-AS1, ITGA2, ITGA2B, ITGA3, ITGA4, ITGA5, ITGA7, ITGA8,
ITGA9, ITGA9-AS1, ITGAE, ITGAL, ITGAM, ITGAV, ITGB1, ITGB1-DT, ITGB1BP1, ITGB2, ITGB2-AS1, ITGB3BP, ITGB4, ITGB5, ITGB6, ITGB7, ITGB8, ITIH1, ITIH5, ITLN1, ITLN2, ITM2C, ITPA, ITPK1, ITPKA,
ITPKB, ITPKB-IT1, ITPKC, ITPR2, ITPR3, ITPRID1, ITPRID2, ITPRIP, ITSN1, ITSN2, IVD, IVL, IWS1, IZUMO4, JADE2, JAK1, JAK2, JAK3, JARID2, JARID2-AS1, JAZF1, JDP2, JKAMP, JMJD1C, JMJD4,
JMJD6, JMJD7, JMJD8, JMY, JPH1, JPH4, JPT1, JPX, JRKL, JTB, JTB-DT, JUNB, JUP, KALRN, KANK3, KANSL1, KANSL1-AS1, KANSL2, KANSL3, KARS1, KARS1P2, KAT14, KAT2A, KAT2B, KAT5,
KAT6B, KAT7, KAT8, KATNA1, KATNBL1, KAZALD1, KAZALD1-DT, KBTBD11, KBTBD11-AS1, KBTBD2, KBTBD3, KBTBD4, KBTBD6, KBTBD6-DT, KCMF1, KCNA1, KCNA2, KCNA3, KCNA7, KCNAB1, KCNAB1-AS2, KCNAB2, KCNAB3, KCNB1, KCNC3,
KCNC4, KCNC4-DT, KCND2, KCNE2, KCNF1, KCNG1, KCNG3, KCNH2, KCNH8, KCNIP1, KCNIP2, KCNIP2-AS1, KCNIP4, KCNJ10, KCNJ11, KCNJ12, KCNJ15, KCNJ2, KCNJ4, KCNK1, KCNK10, KCNK12, KCNK2, KCNK3, KCNK4,
KCNK4-CATSPERZ, KCNK6, KCNK7, KCNK9, KCNMA1, KCNMB3, KCNMB4, KCNN1, KCNN2, KCNN3, KCNN4, KCNQ1DN, KCNQ2, KCNQ3, KCNQ4, KCNQ5, KCNS3, KCNT1, KCP, KCTD1, KCTD11, KCTD13, KCTD14, KCTD15, KCTD16,
KCTD19, KCTD2, KCTD21, KCTD3, KCTD4, KCTD5, KCTD8, KDELR1, KDM1A, KDM1B, KDM2A, KDM2B, KDM3A, KDM4A, KDM4B, KDM4C, KDM4D, KDM5A, KDM5B, KDM6A, KDM6B, KDM7A, KDM8, KDR, KDSR,
KEAP1, KEL, KHDC1, KHDC4, KHDRBS1, KHNYN, KIAA0232, KIAA0319, KIAA0513, KIAA0586, KIAA0753, KIAA0930, KIAA1217, KIAA1328, KIAA1549, KIAA1586, KIAA1614, KIAA1671, KIAA1958, KICS2, KIDINS220, KIF11, KIF12, KIF13A, KIF13B,
KIF18B, KIF19, KIF1A, KIF1B, KIF1C, KIF20A, KIF20B, KIF21B, KIF22, KIF23, KIF23-AS1, KIF26A, KIF26B, KIF2A, KIF2B, KIF2C, KIF3C, KIF6, KIF9, KIFAP3, KIFC1, KIFC2, KIFC3, KILH, KIN,
KIR3DL2, KIR3DX1, KIRREL1, KIRREL2, KIRREL3, KISS1R, KLC1, KLC2, KLC4, KLF1, KLF10, KLF13, KLF2P2, KLF4, KLF5, KLHDC1, KLHDC10, KLHDC2, KLHDC4, KLHDC8A, KLHDC9, KLHL11, KLHL13, KLHL17, KLHL18,
KLHL20, KLHL21, KLHL22, KLHL24, KLHL27, KLHL28, KLHL3, KLHL35, KLHL36, KLHL42, KLHL5, KLHL8, KLHL9, KLK10, KLK11, KLK12, KLK2, KLK9, KLKP1, KLLN, KLRG1, KLRG2, KLRK1, KLRK1-AS1, KMT2A,
KMT2B, KMT2C, KMT2D, KMT2E, KMT5A, KMT5B, KMT5C, KNDC1, KNTC1, KPNA2, KPNA4, KPNB1, KPNB1-DT, KPRP, KRAS, KRCC1, KREMEN2, KRI1, KRR1, KRT14, KRT16P6, KRT18, KRT18P3, KRT18P31, KRT18P53,
KRT18P59, KRT18P6, KRT19, KRT19P2, KRT37, KRT40, KRT42P, KRT5, KRT6A, KRT7, KRT73, KRT76, KRT79, KRT8, KRT86, KRT87P, KRTAP10-1, KRTAP10-9, KRTAP12-1, KRTAP17-1, KRTAP19-1, KRTAP19-3, KRTAP19-4, KRTAP19-5, KRTAP19-7,
KRTAP2-5P, KRTAP20-1, KRTAP20-2, KRTAP20-4, KRTAP22-1, KRTAP4-16, KRTAP4-9, KRTAP5-AS1, KRTAP6-1, KRTAP6-2, KRTAP6-3, KRTAP8-1, KRTAP9-10P, KRTAP9-8, KRTCAP2, KRTDAP, KSR1, KSR2, KTN1, KTN1-AS1, KYAT1, KYNU, L2HGDH, L3HYPDH, L3MBTL1,
L3MBTL3, L3MBTL4, LACC1, LACTB, LACTB2, LACTB2-AS1, LAD1, LAG3, LAIR1, LAIR2, LAMA1, LAMA2, LAMA3, LAMA5, LAMB1, LAMB4, LAMC1, LAMC2, LAMC3, LAMP1, LAMP3, LAMTOR1, LAMTOR2, LAMTOR4, LAMTOR5,
LAMTOR5-AS1, LANCL2, LAPTM4A, LARGE-AS1, LARGE1, LARGE1-AS1, LARGE2, LARP1, LARP4, LARP6, LARP7, LARP7P4, LARS1, LAT, LATS1, LAYN, LBH, LBHD1, LBX1, LBX1-AS1, LBX2, LCA5L, LCE1B, LCE2A, LCE2B,
LCE2C, LCE2D, LCE3A, LCE3D, LCE4A, LCE5A, LCE6A, LCMT1, LCMT1-AS1, LCMT2, LCN1, LCN10, LCN15, LCN1P1, LCN2, LCN6, LCN8, LCN9, LCORL, LCP1, LCP2, LCT-AS1, LDAH, LDHA, LDHAL6B,
LDLR, LDLRAD4, LDLRAD4-AS3, LDLRAP1, LEF1, LEF1-AS1, LEFTY1, LEKR1, LELP1, LEMD1, LEMD1-DT, LEMD2, LEMD3, LENEP, LENG8, LENG8-AS1, LEO1, LEPR, LEPROT, LERFS, LETM1, LETMD1, LGALS1, LGALS2, LGALS3,
LGALS3BP, LGALS4, LGALS7, LGALS9, LGI2, LGI3, LGMN, LGR5, LGR6, LHFPL2, LHFPL3, LHFPL4, LHFPL5, LHPP, LHX1, LHX1-DT, LHX2, LHX3, LHX4, LHX5, LHX6, LHX9, LIAS, LIFR, LIFR-AS1,
LIG1, LIG3, LIG4, LILRB1, LILRB2, LILRB3, LILRB4, LIMA1, LIMCH1, LIMD1, LIMD2, LIME1, LIMK2, LIMS1, LIMS2, LIN28B, LIN28B-AS1, LIN52, LIN54, LIN9, LINC-PINT, LINC00106, LINC00189, LINC00200, LINC00208,
LINC00237, LINC00239, LINC00240, LINC00302, LINC00310, LINC00316, LINC00317, LINC00328-2P, LINC00336, LINC00391, LINC00426, LINC00460, LINC00466, LINC00479, LINC00491, LINC00494, LINC00513, LINC00543, LINC00552, LINC00574, LINC00578, LINC00604, LINC00607, LINC00612, LINC00620,
LINC00624, LINC00632, LINC00635, LINC00640, LINC00645, LINC00648, LINC00662, LINC00665, LINC00667, LINC00668, LINC00671, LINC00680, LINC00682, LINC00685, LINC00689, LINC00703, LINC00853, LINC00856, LINC00861, LINC00869, LINC00877, LINC00881, LINC00886, LINC00896, LINC00904,
LINC00908, LINC00910, LINC00921, LINC00926, LINC00928, LINC00957, LINC00964, LINC00968, LINC00973, LINC01003, LINC01010, LINC01011, LINC01014, LINC01018, LINC01020, LINC01053, LINC01107, LINC01115, LINC01116, LINC01117, LINC01121, LINC01126, LINC01128, LINC01132, LINC01134,
LINC01140, LINC01145, LINC01148, LINC01152, LINC01159, LINC01168, LINC01176, LINC01191, LINC01205, LINC01206, LINC01210, LINC01224, LINC01227, LINC01249, LINC01251, LINC01254, LINC01255, LINC01258, LINC01259, LINC01260, LINC01264, LINC01275, LINC01285, LINC01291, LINC01304,
LINC01305, LINC01322, LINC01347, LINC01348, LINC01353, LINC01359, LINC01366, LINC01391, LINC01409, LINC01410, LINC01426, LINC01435, LINC01447, LINC01451, LINC01460, LINC01465, LINC01467, LINC01480, LINC01485, LINC01487, LINC01500, LINC01502, LINC01503, LINC01504, LINC01506,
LINC01511, LINC01513, LINC01531, LINC01535, LINC01547, LINC01551, LINC01562, LINC01567, LINC01574, LINC01586, LINC01600, LINC01605, LINC01606, LINC01607, LINC01629, LINC01634, LINC01635, LINC01637, LINC01653, LINC01657, LINC01664, LINC01667, LINC01668, LINC01671, LINC01686,
LINC01703, LINC01704, LINC01736, LINC01739, LINC01743, LINC01750, LINC01770, LINC01775, LINC01777, LINC01779, LINC01788, LINC01833, LINC01849, LINC01852, LINC01864, LINC01874, LINC01875, LINC01886, LINC01890, LINC01902, LINC01914, LINC01947, LINC01954, LINC01956, LINC01968,
LINC01969, LINC01972, LINC01989, LINC01992, LINC02018, LINC02026, LINC02028, LINC02029, LINC02043, LINC02090, LINC02107, LINC02108, LINC02112, LINC02120, LINC02139, LINC02142, LINC02153, LINC02166, LINC02168, LINC02171, LINC02174, LINC02175, LINC02181, LINC02202, LINC02210,
LINC02210-CRHR1, LINC02212, LINC02213, LINC02223, LINC02226, LINC02236, LINC02241, LINC02245, LINC02247, LINC02251, LINC02265, LINC02266, LINC02282, LINC02288, LINC02304, LINC02310, LINC02314, LINC02323, LINC02328, LINC02352, LINC02356, LINC02363, LINC02369, LINC02371, LINC02389,
LINC02391, LINC02392, LINC02395, LINC02396, LINC02401, LINC02404, LINC02446, LINC02453, LINC02454, LINC02470, LINC02475, LINC02482, LINC02521, LINC02525, LINC02532, LINC02535, LINC02541, LINC02569, LINC02571, LINC02579, LINC02583, LINC02593, LINC02594, LINC02608, LINC02609,
LINC02611, LINC02613, LINC02615, LINC02642, LINC02669, LINC02684, LINC02691, LINC02693, LINC02709, LINC02716, LINC02724, LINC02727, LINC02739, LINC02746, LINC02749, LINC02753, LINC02757, LINC02762, LINC02764, LINC02766, LINC02774, LINC02777, LINC02784, LINC02798, LINC02846,
LINC02851, LINC02863, LINC02869, LINC02875, LINC02882, LINC02889, LINC02893, LINC02898, LINC02900, LINC02901, LINC02909, LINC02912, LINC02944, LINC02955, LINC02958, LINC02963, LINC02980, LINC02981, LINC02982, LINC02985, LINC02987, LINC03002, LINC03009, LINC03011, LINC03013,
LINC03015, LINC03021, LINC03034, LINC03042, LINC03048, LINC03052, LINC03057, LINC03062, LINC03064, LINC03065, LINC03070, LINC03126, LINC03133, LINC03140, LINC03146, LINC03227, LINC03234, LINC03235, LINGO1, LINGO1-AS1, LINGO1-AS2, LINS1, LIPA, LIPE, LIPG,
LIPH, LIPT1, LIPT2, LITAF, LIX1L-AS1, LLGL2, LMAN1, LMAN1L, LMAN2, LMBR1, LMBR1L, LMF1, LMNA, LMNB1, LMNB1-DT, LMNB2, LMNTD1, LMNTD2, LMO1, LMO4, LMO7, LMO7-AS1, LMOD2, LMTK1, LMTK2,
LMTK3, LMX1A, LMX1B-DT, LNC-RHL1, LNCATV, LNCMB1, LNCOC1, LNCTAM34A, LNP1, LNPEP, LNPK, LNX1, LNX1-AS2, LNX2, LOC100128059, LOC100128362, LOC100128906, LOC100128939, LOC100129135, LOC100129344, LOC100129434, LOC100129949, LOC100130357, LOC100130612, LOC100131496,
LOC100132078, LOC100132172, LOC100133225, LOC100133252, LOC100287148, LOC100287290, LOC100287808, LOC100288123, LOC100288637, LOC100418888, LOC100419318, LOC100419356, LOC100419668, LOC100419700, LOC100419928, LOC100420066, LOC100420114, LOC100420116, LOC100420119, LOC100420127, LOC100420254, LOC100420347, LOC100420423, LOC100420424, LOC100420466,
LOC100420532, LOC100420683, LOC100420845, LOC100420880, LOC100421122, LOC100421173, LOC100421465, LOC100421468, LOC100421787, LOC100422399, LOC100422418, LOC100422526, LOC100422638, LOC100422641, LOC100505942, LOC100506551, LOC100507250, LOC100507336, LOC100507384, LOC100533677, LOC100533852, LOC100967223, LOC100996437, LOC100996660, LOC101060119,
LOC101927093, LOC101927164, LOC101927344, LOC101927377, LOC101927495, LOC101927511, LOC101927557, LOC101927572, LOC101927608, LOC101927609, LOC101927687, LOC101927702, LOC101927845, LOC101927948, LOC101928008, LOC101928053, LOC101928266, LOC101928450, LOC101928525, LOC101928796, LOC101928893, LOC101928924, LOC101928994, LOC101929269, LOC101929270,
LOC101929305, LOC101929408, LOC101929457, LOC101929494, LOC101929538, LOC101929566, LOC102546299, LOC102723324, LOC102723701, LOC102724323, LOC105274304, LOC105369147, LOC105369167, LOC105369515, LOC105369728, LOC105369736, LOC105370061, LOC105370103, LOC105370489, LOC105370532, LOC105370777, LOC105370787, LOC105370792, LOC105370921, LOC105370947,
LOC105371022, LOC105371200, LOC105371279, LOC105371574, LOC105371734, LOC105371899, LOC105371993, LOC105372066, LOC105372068, LOC105372165, LOC105372266, LOC105372480, LOC105372558, LOC105372969, LOC105373346, LOC105373418, LOC105374308, LOC105374629, LOC105374971, LOC105375115, LOC105375297, LOC105375610, LOC105375614, LOC105375743, LOC105375781,
LOC105375878, LOC105376060, LOC105376219, LOC105376314, LOC105376350, LOC105376805, LOC105376892, LOC105377858, LOC105379327, LOC107984010, LOC107984195, LOC107984377, LOC107984643, LOC107984948, LOC107985433, LOC107985688, LOC107986208, LOC107986237, LOC107986277, LOC107986400, LOC107986453, LOC110467521, LOC112267897, LOC112268176, LOC112268431,
LOC122526780, LOC124900193, LOC124900256, LOC124900270, LOC124900275, LOC124900277, LOC124900316, LOC124900352, LOC124900375, LOC124900406, LOC124900414, LOC124900430, LOC124900516, LOC124900530, LOC124900536, LOC124900558, LOC124900561, LOC124900562, LOC124900637, LOC124900916, LOC124901165, LOC124901355, LOC124901521, LOC124901604, LOC124901635,
LOC124901858, LOC124901990, LOC124902013, LOC124902062, LOC124902105, LOC124902280, LOC124902923, LOC124902964, LOC124903037, LOC124903101, LOC124903372, LOC124903398, LOC124903667, LOC124903750, LOC124903770, LOC124903931, LOC124903956, LOC124904039, LOC124904332, LOC124904411, LOC124904522, LOC124904544, LOC124904546, LOC124904631, LOC124904640,
LOC124904671, LOC124904695, LOC124904701, LOC124904710, LOC124904795, LOC124904809, LOC124904863, LOC124904917, LOC124904983, LOC124905119, LOC124905170, LOC124906013, LOC124906140, LOC124906685, LOC124906712, LOC124907880, LOC124908064, LOC124909376, LOC127814295, LOC158434, LOC283038, LOC283683, LOC284788, LOC286177, LOC339666,
LOC388282, LOC389199, LOC390332, LOC392787, LOC400036, LOC400622, LOC400627, LOC401442, LOC401913, LOC403312, LOC643307, LOC643381, LOC644335, LOC645266, LOC645482, LOC645967, LOC646548, LOC647132, LOC651644, LOC730338, LOC780529, LOH12CR2, LOHAN2, LONP1, LONP2,
LONRF1, LONRF2, LONRF3, LORICRIN, LOX, LOXHD1, LOXL1-AS1, LOXL2, LOXL2-AS1, LOXL3, LPAR1, LPAR6, LPCAT1, LPCAT3, LPCAT4, LPGAT1, LPIN1, LPIN3, LPP, LRATD1, LRATD2, LRCH3, LRCH4, LRCOL1, LRFN4,
LRFN5, LRIG1, LRIG2-DT, LRIG3, LRIG3-DT, LRP1, LRP10, LRP12, LRP1B, LRP2, LRP2BP, LRP3, LRP4, LRP5L, LRP6, LRPPRC, LRR1, LRRC10B, LRRC14B, LRRC18, LRRC20, LRRC23, LRRC27, LRRC28, LRRC32,
LRRC32-AS1, LRRC34, LRRC36, LRRC37A17P, LRRC37A6P, LRRC37A7P, LRRC37B, LRRC3B, LRRC4, LRRC42, LRRC43, LRRC45, LRRC46, LRRC49, LRRC4C, LRRC51, LRRC52, LRRC52-AS1, LRRC57, LRRC59, LRRC61, LRRC7-AS1, LRRC71, LRRC72, LRRC74B,
LRRC78P, LRRC8A, LRRC8C, LRRC8C-DT, LRRC8E, LRRC9, LRRD1, LRRFIP1, LRRFIP2, LRRK1, LRRK2, LRRN1, LRRN2, LRRN4CL, LRSAM1, LRTM2, LSAMP, LSG1, LSM11, LSM12, LSM14A, LSM4, LSM5, LSP1, LSR,
LSS, LST1, LTA4H, LTB, LTB4R, LTB4R2, LTBP2, LTBP3, LTBP4, LTBR, LTC4S, LTK, LTO1, LTV1, LUC7L, LUC7L2, LUM, LURAP1, LVRN, LXN, LY6E, LY6G5C, LY6K, LY75, LY75-CD302,
LY86, LY86-AS1, LY9, LYAR, LYL1, LYLDT1, LYN, LYPD3, LYPD5, LYPLA2, LYRM1, LYRM4, LYRM4-AS1, LYRM7, LYRM9, LYSET, LYSMD1, LYSMD2, LYST, LYVE1, LZTFL1, LZTR1, LZTS2, LZTS3, M6PR,
MACC1-OT1, MACF1, MACIR, MACROD1, MACROD2-IT1, MACROH2A1, MACROH2A2, MAD1L1, MAD2L1BP, MAEL, MAF, MAF1, MAFA, MAFG, MAGEF1, MAGI1, MAGI2, MAGI2-AS3, MAGIX, MAHAC, MAIP1, MAJIN, MAL2, MALAT1, MALT1,
MAML1, MAML2, MAMLD1, MAN1A1, MAN1B1, MAN2A1, MAN2A2, MAN2C1, MANBA, MANBAL, MANSC1, MAP1B, MAP1LC3A, MAP1S, MAP2K1, MAP2K2, MAP2K3, MAP2K5, MAP2K5-DT, MAP2K6, MAP2K7, MAP3K10, MAP3K11, MAP3K12, MAP3K13,
MAP3K19, MAP3K2, MAP3K2-DT, MAP3K20, MAP3K3, MAP3K5, MAP3K6, MAP3K7CL, MAP3K8, MAP3K9, MAP3K9-DT, MAP4K1, MAP4K2, MAP4K3-DT, MAP4K4, MAP4K5, MAP6, MAP7D1, MAPDA, MAPK10, MAPK13, MAPK14, MAPK15, MAPK1IP1L, MAPK3,
MAPK4, MAPK6, MAPK6-DT, MAPK8, MAPK8IP1, MAPK8IP2, MAPK8IP3, MAPK9, MAPKAP1, MAPKAPK5, MAPKAPK5-AS1, MAPKBP1, MAPRE1, MAPRE2, MAPRE3, MAPRE3-AS1, MAPT, MAPT-IT1, MARCHF10, MARCHF2, MARCHF3, MARCHF4, MARCHF5, MARCHF6, MARCHF7,
MARCHF9, MARCOL, MARF1, MARK1, MARK2, MARK2P4, MARK3, MARS1, MARVELD1, MARVELD2, MARVELD3, MAS1L, MASP1, MAST1, MAST2, MAST4, MASTL, MAT2A, MAT2B, MATCAP2, MATK, MATN1, MATN2, MATN4, MATR3,
MAU2, MAX, MAZ, MBD1, MBD2, MBD3, MBD4, MBD5, MBD6, MBIP, MBL1P, MBLAC2, MBNL2, MBOAT7, MBP, MBTPS1, MBTPS2, MC1R, MC5R, MCAM, MCAT, MCC, MCCC1, MCCC2, MCCD1P1,
MCEE, MCEMP1, MCF2L, MCF2L2, MCF2L2P1, MCFD2, MCL1, MCM10, MCM3, MCM3AP, MCM3AP-AS1, MCM4, MCM5, MCM7, MCM8, MCM8-AS1, MCM9, MCMBP, MCMDC2, MCOLN1, MCOLN2, MCOLN3, MCPH1, MCPH1-DT, MCRIP1,
MCRIP2, MCRS1, MCTP1, MCTP2, MCTS2, MCUB, MDC1, MDFI, MDGA1, MDGA2, MDK, MDM2, MDM4, MDN1, MDP1, MDS2, ME2, ME3, MEAF6, MECOM, MECR, MED10, MED11, MED12, MED12L,
MED13, MED13L, MED14, MED15, MED16, MED17, MED18, MED19, MED23, MED24, MED27, MED29, MED31, MED4, MED8, MED9, MEF2A, MEF2C, MEF2C-AS1, MEF2D, MEG3, MEGF10, MEGF11, MEGF8, MEIOC,
MEIOSIN, MEIS1, MEIS2, MEIS3, MELK, MELTF-AS1, MEMO1, MEN1, MEOX2, MEPCE, MERTK, MESD, MEST, MESTIT1, METAP2, Metazoa_SRP, METRNL, METTL1, METTL13, METTL14-DT, METTL15, METTL16, METTL18, METTL21AP1, METTL21EP,
METTL22, METTL23, METTL25, METTL25B, METTL26, METTL2A, METTL2B, METTL3, METTL4, METTL8, METTL9, MEX3C, MFAP1, MFAP4, MFF, MFF-DT, MFGE8, MFHAS1, MFN1, MFSD1, MFSD11, MFSD12, MFSD2B, MFSD6, MGA,
MGAT1, MGAT2, MGAT3, MGAT4A, MGAT4B, MGAT4C, MGAT4D, MGAT5, MGAT5B, MGC16275, MGLL, MGME1, MGRN1, MGST1, MGST2, MGST3, MIA2, MIA2-AS1, MIA3, MIAT, MIATNB, MIB1, MICA, MICAL2, MICAL3,
MICALL2, MICB, MICOS10, MICOS10-DT, MICOS13, MICU1, MID1, MID1IP1, MID2, MIDEAS, MIDN, MIER3, MIF4GD, MIGA1, MIGA2, MILR1, MIMS1, MINAR1, MINCR, MINDY1, MINDY2, MINDY2-DT, MINK1, MINPP1, MIOS,
MIOXP1, MIP, MIPOL1, MIR100HG, MIR10B, MIR1185-2, MIR1207, MIR1224, MIR1238, MIR124-1HG, MIR124-3, MIR1245B, MIR1253, MIR1258, MIR1260B, MIR1272, MIR128-1, MIR128-2, MIR1282, MIR1284, MIR1289-2, MIR1299, MIR1301, MIR1302-3, MIR130A,
MIR130AHG, MIR133A1HG, MIR134, MIR137HG, MIR146B, MIR148A, MIR151B, MIR152, MIR153-1, MIR1538, MIR155HG, MIR17HG, MIR1827, MIR187, MIR188, MIR191, MIR193A, MIR193B, MIR193BHG, MIR194-2HG, MIR196A1, MIR199A1, MIR199B, MIR203A, MIR203B,
MIR204, MIR205HG, MIR211, MIR2113HG, MIR223HG, MIR2276, MIR22HG, MIR23A, MIR26A2, MIR27A, MIR299, MIR3074, MIR31, MIR3124, MIR3131, MIR3142HG, MIR3143, MIR3150BHG, MIR3154, MIR3155A, MIR3158-1, MIR3165, MIR3166, MIR3180-5, MIR3185,
MIR3195, MIR3198-1, MIR3199-2, MIR31HG, MIR32, MIR320A, MIR323B, MIR337, MIR339, MIR342, MIR34AHG, MIR34B, MIR34C, MIR3613, MIR3651, MIR3659HG, MIR365A, MIR365BHG, MIR3661, MIR3663, MIR3678, MIR3681, MIR3681HG, MIR3690, MIR375,
MIR378D2HG, MIR378E, MIR3912, MIR3913-1, MIR3928, MIR3929, MIR3939, MIR3944, MIR3945, MIR3972, MIR425, MIR4258, MIR4277, MIR4281, MIR4284, MIR4290, MIR4291, MIR4296, MIR4309, MIR4311, MIR4322, MIR4323, MIR4325, MIR4425, MIR4427,
MIR4435-2HG, MIR4437, MIR4448, MIR4449, MIR4457, MIR4458HG, MIR4470, MIR4471, MIR4477A, MIR4478, MIR4482, MIR4487, MIR4488, MIR4493, MIR449A, MIR449B, MIR4500HG, MIR4512, MIR4515, MIR4519, MIR451B, MIR4520-2, MIR4521, MIR4525, MIR4526,
MIR4530, MIR4540, MIR4636, MIR4645, MIR4646, MIR4655, MIR4656, MIR4665, MIR4674, MIR4681, MIR4692, MIR4710, MIR4713HG, MIR4715, MIR4733, MIR4733HG, MIR4734, MIR4736, MIR4737, MIR4740, MIR4747, MIR4752, MIR4754, MIR4756, MIR4777
